GO term: protein K33-linked ubiquitination
Species: Bos taurus
Database: Gene Ontology annotations
Description: A protein ubiquitination process in which a polymer of ubiquitin, formed by linkages between lysine residues at position 33 of the ubiquitin monomers, is added to a protein.
Identifier: GO:1990390
Parent terms: is a protein polyubiquitination
Aspect: biological process
Evidence codes: IEA electronic annotation; ISS sequence or structural similarity

Genes annotated directly (2):
- AREL1 (apoptosis resistant E3 ubiquitin protein ligase 1): involved in, IEA
- KLHL20 (kelch like family member 20): involved in, ISS
